Transcription factor: RAP1 (DNA-binding transcription factor RAP1)
Organism: Saccharomyces cerevisiae
Source: TFLink, small- and large-scale evidence

Targets (2278):
RPL9A DBP9 RPP2B SDH7 IST3 TIM23 PCA1 QDR2 TPK1 BAP3 RNQ1 RIA1 PDR11 CUE5 FZF1 YPT52 HSP60 IDP2 SNZ1 PHD1 TRR1 DAL5 SKI7 MAM1 GSP1
HIS4 TNA1 YGP1 PDH1 KTR4 CKI1 ATG14 YCT1 AIM9 TY1A-DR1 RPS23A MRS1 GIR2 SEC62 RPT4 BI3 DFR1 FAU1 GCD2 BPH1 ISR1 RPL8A PTP2 FRE7 ATP3
TPM1 OSH7 KAP114 DCW1 SSA1 ERG3 TEA1 BUL1 RRN7 PDS1 YOP1 PUT1 VAM3 ADE3 MET6 CPA1 TAF12 APT2 AGX1 TDH1 TKL1 SNX3 HHO1 SAS3 UIP4
RPS25B FMP23 SSL1 GPP1 YCH1 POG1 LOT5 HVG1 ACB1 MRS4 SEG1 TY1A-ML2 RPF1 ROM1 STE12 MOH1 ROG3 STL1 IMD3 HTB1 RMR1 USV1 GGA1 GCV2 BRR1
ADP1 HIS7 SIR1 NSG1 OM14 TY2A-F NOP15 TRM9 HSP33 PAU6 EKI1 MTO1 DDI3 PEX25 GID8 UGA1 AIM2 RPS24B PET191 PUT4 MOG1 ART5 SCS3 NIC96 ATP12
YRF1-7 RPL11A SOR1 MUS81 PRP40 GPR1 CDC16 ALP1 MLF3 SCY1 SRO9 COS9 ARO8 NCP1 ATP14 SED5 PHS1 DIA2 IBA57 MRE11 BNA2 ARB1 SET3 FAT1 RAD16
TCO89 BNA1 PEP5 PYC1 VPS55 SIZ1 GIM3 GAT2 VIK1 PIM1 RRT5 RPS17A CDC45 PPN1 FLC1 RPS9A FUR4 FPK1 SES1 ART10 PEX12 INO1 PMA2 RPL12A SGO1
CIT2 KDX1 MET4 POB3 SNU13 ARF2 ENV9 FAA1 PFK26 MSB3 TYW1 RPL39 PEX31 RPL41B CCH1 ERG26 KEL2 TRK2 MET3 TPO2 MSB2 RPS0A PRE10 UBC12 COF1
ALK2 SST2 APT1 SER33 YSR3 ACO2 ENP2 NOP16 DUR3 PDR5 CTS1 GPI18 SUN4 VPS3 RPL38 BCH1 ERR2 SYC1 RRN5 BDS1 CAF40 MUB1 CHA1 FYV7 NUP82
OST5 SEC16 MMF1 DIE2 NDL1 TCM62 CUP1-2 CLU1 INP51 RTT101 RPS31 GCS1 IBD2 ATG19 UGO1 LSM12 TIM21 BRE1 DON1 STP1 COS4 PRP3 UBX2 RNR2 PEX27
DIF1 OLA1 MEF2 RPL14B STB1 RPA43 ATP11 LGE1 RPA14 GOS1 SRL4 PAI3 GGC1 PRE7 KRE29 UTR5 NCA3 RAX1 DST1 SDS23 DSK2 DCI1 TY1A-LR2 SPT16 THO1
DAP1 UBC4 PLC1 TY4B-P PRP31 SUV3 ATG39 SYF1 PDR18 TY2A-OR2 AQY1 HAP1 PUT2 TY1A-PL SKP2 SPH1 SFL1 DED1 NOP56 MED7 PET111 SVF1 PRT1 AFT2 MRL1
NUG1 MRP51 SDH2 NOP9 ATF1 SRO7 CIR1 YRF1-2 EGD2 HOM6 HOG1 TAF10 RSP5 OAC1 SSH4 CRP1 DEF1 ECM1 MRX7 RPL43B DIT1 RCL1 MET28 MAK10 TY1A-DR3
HSH155 SRP40 ACE2 TY1A-OL SMC2 MET2 MPC54 CRR1 VPS24 TY1B-JR1 DUN1 TRK1 SOL1 AGP3 GRX7 BSC4 CMC4 RNA15 NDT80 BMH2 ALG5 UBP5 RCN2 AVT6 SCT1
DPB2 RPS17B LYS4 MNN4 POP3 AIM20 ATG33 UTH1 ELM1 TUB4 MDM35 COS12 DUS3 VAM10 SAM3 PSA1 UME6 GPP2 AIM33 DYN2 ERP6 RPS14A RGP1 PAC1 TOM6
BTN2 SSU1 SSN8 ZAP1 MRPL27 RSA1 ENO2 TSR1 RSM7 UGX2 RPL21B SWC5 RCR1 MNN11 PCT1 CWP2 UBP8 PET8 ACT1 FMP48 AAC3 HXK2 THR1 RIB4 NUP57
SWM1 VFA1 UTR2 SFP1 MTC3 CSG2 LCB1 ADH3 HHF1 MDL2 YOS1 CUE4 NAT5 STB5 ADY2 NOP12 RNR4 PDI1 CDC33 SNF4 LPD1 COQ3 ACF2 YRF1-4 RRT6
BMH1 RPC34 RPS13 TYE7 SUM1 YCK2 UFD1 MEP2 FOB1 LYS21 FMP45 ODC1 JHD2 KAR4 FAR7 LEA1 MET5 NUP53 THP3 HHT1 HEH2 ORC3 PRX1 ECM2 IES5
UBI4 HMLALPHA2 HOT13 BCK2 SAP1 CLN1 ERJ5 MPM1 VPS33 CSI2 MGA1 RAS2 PAU10 SNF2 CAX4 KAR5 SHR5 HSP82 EMP70 RAV2 IMP3 CWC23 MCR1 GGA2 SAS10
SER3 NAM2 TY4A-J GLY1 SGS1 APL4 FKH2 UBX5 VMA16 APE2 RPL1B RIM101 PHM8 SRT1 CIT1 CUP1-1 PEX30 ARG1 ASR1 PGK1 RPS16A GIC2 GPD1 BIO3 IMD1
PAU3 PDR12 YCF1 FRS1 NOC4 ECM12 FMT1 IGO2 RPL42B CAR2 URN1 GRE2 COX4 VPS27 MRPL4 MRP20 RRT12 DLD1 RPS30A ADE5 MIC60 SAP4 CTR2 ADE8 FIG4
REC107 API2 ATG34 SKT5 PAB1 CTL1 MUP3 GSH1 ARO10 VRG4 ERV2 IVY1 EBP2 MDH2 LAA1 RPL34B SKG1 RPL26B PDX3 DBP7 RPS29A SDH4 BIO4 REH1 CRZ1
AAD16 YCG1 RPB7 TRP3 KAP122 MSK1 SEC12 GLO1 JID1 DPP1 RSA3 SET1 MRPL44 PUS5 BAT1 PAU15 ADK1 RAX2 IDH2 SUR2 VMA3 GDS1 HAP5 HOR7 HIS6
CSM2 RPL8B RAD55 VMA2 TPC1 LDS1 TPM2 MDH1 SWI1 ALD5 LIP2 GCD6 IMD4 TY1B-DR3 SPO20 PHO3 PAT1 CSR1 RPL24A URA3 ZUO1 DBP2 SDH1 HAC1 ZIM17
RPS30B WTM1 ADE13 MRH1 MRS2 BUD4 MTR4 STF2 PAC11 UTP22 NAB6 RIX7 TIF34 ELP4 GPX1 MRPL35 POP5 SPC2 YNG2 ENA1 GRH1 PGA3 LYS12 TY1A-NL1 ATG27
TOS8 TEP1 GWT1 RTG1 RPS25A OPY2 DBF20 KTR5 DAN4 ARE2 GEA2 DUT1 EXG2 TY2A-LR1 GRX2 ERG28 SIT4 TOM7 RPS28B SMB1 RPL3 BSD2 STF1 MNL1 WSC2
PSY2 UTP6 TFB1 APA1 PEX2 GAT3 RTC2 KIN2 AMN1 SEC15 RIF2 GTF1 NRG1 SPT4 AIM41 ATG16 YPT31 TY1A-BL COG4 LEE1 MXR1 CDC53 PIR1 CHO1 BNI5
OPT1 HRR25 RPS4B FMP41 SGT1 CIK1 SDH5 RPL17B SPO12 RRN3 PCL5 PTP1 TY2A-DR3 RPL16A RLI1 MRP7 ASG7 CWP1 SCP1 TIR3 HTB2 OXP1 MIG3 BDH1 SSA3
PGA2 SAM1 MCM21 SOD1 RPS22B LST4 GPI10 BFR2 RPS8A RPT6 RPL31A RPL29 PRP16 SSF2 MMP1 VPS53 ERG25 ASP1 ELO3 ILV1 PDR10 SPT20 GIT1 RPL5 DCP2
POP7 SPR1 SHY1 ERG1 THI72 MDY2 RGT2 TY1A-MR2 GIS3 MCH5 MAS1 RHO2 NAT3 MBF1 IGD1 YAT2 HUR1 TIS11 RPS14B MET22 FAF1 RPP1A POC4 QCR2 PTR2
FRE1 GDH3 PTI1 VPS61 RET2 MFA1 MRPL24 AFG2 RLM1 RGI2 PKP1 YRB2 GCD11 RPN14 PAU5 DAL7 GYP6 RPO21 BIK1 PAU23 HEM12 NGL2 TY1B-JR2 DAL1 MRPS9
PRP39 OXA1 HUG1 HAT2 GCV1 ELP6 UBX3 RPL24B RPN8 ECM34 TMA16 FRT2 SDH3 SPB1 RPP0 IPP1 YRF1-6 PHO87 PAU8 CDC37 REG2 SPE2 ARL3 ULP2 UFD4
RPL23A REC102 YSC83 EDC1 TOA1 PAU11 RPS5 TIR4 BOL3 BNA5 RRS1 RPL6B PAR32 AIM7 ALT2 NCE103 RPC17 GRS1 IRC6 GTS1 MSW1 TTI1 MKS1 COS6 TIM44
BBC1 CRG1 TY1A-ER1 GAA1 AGA2 ROK1 GYP5 RLF2 RPS1A LTV1 RVS161 PUF6 KTI12 GNA1 RPA135 TY1A-GR2 SMD1 RPS10A NRM1 EPT1 MTC6 PRM5 YSP3 CYT1 UBC11
GCN4 THI22 SYG1 GUT2 NRG2 PAU19 RPS4A POL32 CCW14 MFM1 GIC1 CTM1 ERC1 ELP3 FBA1 TMA46 SAM2 PKH2 NEO1 ADO1 NAG1 CCW22 SND1 PCL1 MCH1
DPB11 RGT1 SNC2 DAM1 RPS27B GAS3 RSM23 ATG15 ACH1 STE23 SEC63 TRS23 AAD14 FAB1 TY1B-DR5 RPL41A MET16 SCM4 HCH1 TMA10 APS2 TOD6 SIR3 HMRA2 PGA1
MET14 EDS1 PRS1 MTC2 RHO3 CSN9 TPI1 TPO4 ARN1 INP1 SHR3 PRE2 FMP40 MRT4 TY1A-DR5 RPL34A SNU71 RPS3 NEM1 CAJ1 KCC4 SLG1 PRO3 ISW2 ARG82
SEC10 SEC9 RME1 ATG26 GLG2 RPL19B RNR3 SPO23 YCK1 MRPL15 SEC27 TY1A-ML1 GEP3 RPS6A ILV3 EAP1 DUS4 ARG81 LIF1 TFG1 TY1A-JR1 RPL18B RPS27A CCT6 FOL3
PUF2 HMS1 ATP23 ABM1 RGS2 GYP8 ALR1 GTT3 BEM2 ECM38 UTP25 MRM2 CBP4 PRY2 IES1 RPP1B MPS2 LCL1 FSH1 ALA1 TAT1 PTK1 ILV6 NMD2 KES1
ARL1 PMP3 HIS3 RPS23B TY1B-OL AGP1 RTC4 RPR2 GDA1 SYO1 BUD23 SPS100 SPO19 SMC4 ATG31 PFA3 HSP32 SCW4 FAR1 IRC18 SRM1 RER1 RPL12B RPL4A EPL1
AIP1 IFH1 CAF120 MKT1 CNS1 MSS51 NBP35 PRM2 APE4 GPG1 BNI1 TAF2 HXT4 ACC1 RKM5 RTN1 MON1 PUP2 ELO1 CST9 RIM1 UFO1 KRS1 EUC1 HER1
GRE1 TY2B-OR2 CGI121 TSL1 BLS1 FAL1 MNN1 PEX11 PGM1 PDE2 AFT1 YGK3 SSD1 PDA1 SKN1 FIR1 ADE12 KNS1 FCY21 FUS1 NNF2 TIP41 NCE102 SAH1 ENB1
PFK27 DJP1 ECM3 CUP2 HRI1 PLM2 SIP2 ICP55 RPL13B EFB1 SLK19 MSL1 ROX1 CLN3 MCM7 TCB2 VHS1 PAU18 RPS10B GUD1 ERG2 COS8 RKM2 AST2 MRPL10
HNM1 TIP20 RSM10 KSP1 TEF1 ENP1 ATP7 GND2 TIR1 RTT103 RTS3 SPP1 TY2A-DR2 PCL7 FYV12 NEW1 RPL27B SSN3 HRK1 RAD28 DYN1 THI73 RPS6B YMC1 ALG3
VTC2 SEC61 YEA6 PXA2 BMT2 OLE1 HST1 NIS1 HAP3 ALD6 RPL7A CDC48 ARF3 RRN11 RPL6A PHO5 HEM2 SHE4 VAC17 FAS2 EMP24 SOP4 TY1A-A PEX6 GRX3
SBP1 YFH7 PTK2 BOP2 RPL28 RPS12 SLY1 YSP2 BAR1 KIN4 STB2 POS5 TY1A-LR3 RPS24A MTC4 RPS26A ARR3 PTC3 CDC20 NSL1 ZRT1 TY2B-LR1 RAD2 BSC5 MET31
NTG2 PHO81 TFG2 PHO84 SCW11 RPS18A RPS15 TOS3 TAF4 PRP19 UBP6 FMC1 OCA5 RPL9B GUT1 SRF1 ECM19 YMD8 OAF3 TSC10 ESA1 NAR1 SWP1 BUB2 TY1A-MR1
NCB2 BUD32 AYT1 RPL21A GDT1 SLN1 YCK3 DAS1 RRT15 INP54 RAD4 CUP9 TOM40 DYS1 CIN1 SAT4 FET4 PTC2 RPL13A PAU13 RRP36 REX3 ECM33 TCB3 THI12
GOT1 IML1 TCP1 END3 CDC3 GAT4 STR2 RPS7A XBP1 SWC3 PPG1 EXG1 MNL2 TY1B-LR3 ISC1 MUM2 TKL2 GUK1 NSR1 ESL1 TY1A-NL2 DED81 AGA1 PTM1 MND2
RIB3 IMG1 PTC5 ASN1 WSC4 JSN1 PMT2 SLX8 EMP46 ZDS1 PMR1 ADE6 CDC14 SCO2 PNC1 GCV3 YTA7 RPL23B SBE2 CPR2 CCW12 STE3 DDR2 MDJ2 PDB1
ECM30 FRE4 RAD51 TY3B-G ECM16 SOK2 EFM3 TFB4 EHT1 RPL15A ARP7 HMRA1 ASE1 ESF2 OYE2 RPC40 SKI2 COG5 VID24 COX11 PCM1 OAF1 SPS4 ARG3 NUP2
RPS19A IRA2 MLP2 ADE16 MBP1 AZR1 CYT2 VBA2 MHP1 TY1B-PR2 ADH2 TY1A-H TAF3 SGA1 GSY1 SRN2 RPA34 JJJ1 HMS2 TRX1 CAB3 RPS1B HTA2 VID30 FRM2
YEL1 RMD6 FTR1 GLK1 GIS4 PMA1 BCK1 RPS26B CLB1 RPS16B SAS2 PRO2 ADI1 SPC24 DOT6 NOP1 ADE17 SLS1 HAA1 TDA8 AAD6 SEO1 PST2 HXT5 SMC6
LAG1 TAL1 LYP1 PRC1 OPI3 NTC20 TY1A-JR2 SSB1 BUG1 ACO1 CKA1 TRM7 HSE1 OYE3 YAP1802 RPL30 PMP2 LYS1 MRS6 AAR2 PAU1 MNS1 DNF1 TY1A-ER2 SVS1
FYV8 SUR7 CMR1 MOT1 SPO21 TY1B-GR3 PEX22 YAP1801 IME1 CYC1 TY2B-DR1 GAS1 RIM21 PSO2 UBA1 NGG1 SPR3 BUD20 CLD1 VPS36 RPS8B MSN4 IRC5 ERT1 IMG2
FDH1 RPS2 NDC80 YHB1 ATF2 SWI5 GLN1 PGI1 GAL83 CET1 RPC31 YSA1 SIP18 ASF1 RRP3 CHO2 ORC2 ZTA1 NPL3 HXT6 SCL1 SIC1 SHE9 YRA1 SEC53
HAS1 RMD1 FAS1 GPT2 RPL2A MSP1 RPL37A LCP5 IRC13 TIM13 RAD23 ALG7 RPL10 TSC11 DSL1 ALO1 CAR1 DDR48 HXT12 TAF8 RAM2 TY1B-A RPS11B HUL5 SEC59
FMP16 RPS11A URA6 MRP13 BSC6 MYO4 CPR1 BNA6 RPL20B RPL33B IRC15 RAD59 HEM13 UBR2 PET18 HRB1 GRC3 RFA3 STE20 BUD27 STR3 COQ8 ACS1 MUP1 MOB2
TY1B-PL NCE101 ATG1 ANP1 NCS6 PLB1 QCR6 CDC25 COS111 REX4 DCG1 CFT1 EST1 YCP4 TY2A-C ECM13 RPN5 LRP1 LDB18 VPS73 AME1 UTP18 VMA6 RPS9B NQM1
IES6 GAS5 MAG2 RDI1 ALD2 COA2 TY1A-LR4 ERV29 AKR1 RMP1 CAD1 PHO91 GIP2 PTC6 VHR2 CIS3 RPN2 ISY1 PDC1 SIM1 YAP6 RFX1 PDC6 TEC1 HTZ1
RAP1 ERG6 IXR1 PMP1 FYV1 SRP1 ULS1 SAM4 SEC22 PBP1 STS1 ACP1 FAR10 RTN2 OMA1 FUN14 MAD1 TRM12 NDD1 SER1 MRPL40 SUC2 DIG1 RPL7B RPL11B
AQR1 NBA1 SLM4 FZO1 PEX10 SOL4 TY1B-ER1 SKS1 BUD31 MTF2 GTB1 COQ2 MCH4 EHD3 HCA4 UTP15 DNM1 TSA1 NMD5 HOM3 RPL25 GZF3 YRF1-5 PHO8 EGD1
NSP1 RIP1 SPO24 SND3 HSP150 HPF1 PRR1 VHR1 CBP2 LAS17 CEX1 RPS22A FAR3 COS10 JNM1 MPA43 CPA2 RPS20 ERG27 SNN1 PHO4 ARA2 RPC37 TY2B-OR1 PAU12
CAT5 NOB1 SML1 SEC31 RPL40A BAT2 MRPL6 HPC2 RRG1 TY1B-H RPS18B RRN6 RRP5 VRP1 PIC2 SIL1 GAS2 IST2 CTT1 BDF1 TY1B-GR2 NPA3 SAE2 PAU21 RPL17A
NAT4 DBF2 ASK1 GRX5 MTH1 HSP31 PDX1 PIG1 SPG5 AVT4 TOS4 RPL22A TRE1 PUT3 MATALPHA1 PXR1 RMD9 SGM1 RPL31B HSF1 PYK2 ALD3 ULP1 MVD1 IPT1
MSR1 POL3 NUP42 VTC3 PMT5 YAH1 STM1 RPL32 SFG1 RPL4B RPH1 SMI1 LSM5 NOG2 CSR2 REB1 SHH4 VPS54 EFT1 VPS8 CYB2 FDH2 ATP20 RPS21B BUD21
RPL33A TY1A-DR6 NOP53 SUE1 KSH1 FCY2 NOP13 PAM17 UTP9 MTD1 NTF2 ASI3 LYS9 CHZ1 MDE1 REI1 KTI11 NDE1 FIT3 SFI1 APC11 PPM2 HYP2 FLO11 UTP4
AAT2 SLC1 NPP1 PIL1 REG1 PAU9 STB6 AAD10 YIM1 SPL2 MAE1 SSL2 GPI1 COP1 MTQ2 TOA2 NHP6A GAC1 ILV2 ATX1 ZRC1 SNF5 NSE4 RPS29B GUP2
STE50 DET1 TRM5 ZRT3 HMF1 SLD5 SAM35 SPG4 RPL14A THI7 SOL3 SIP4 RPL36A ADD66 ISU2 ORC4 CPR4 BRP1 HIR3 TEM1 TY2A-OR1 DIP5 IDS2 HOC1 MF(ALPHA)1
PAU24 RRP7 ADY4 RCF2 PMT4 RPS19B TIF1 CAB5 PPT1 APL2 DIA1 MMT1 SRX1 HSP26 PPR1 BUD22 EOS1 GTO3 IME2 PRO1 MEP3 IMD2 FUR1 BEM4 PAM18
FRE8 YAP5 MBA1 SDT1 CMK2 SLM3 CDC13 ARO80 SRB8 RPL35B ASK10 MCM22 ASM4 MMR1 SMY1 SNC1 RPL2B IRC22 OM45 HOM2 YAT1 SNO4 SMT3 YDC1 CDC50
GTR1 GPM1 GDH1 RPL20A RFU1 FLX1 OSM1 FOX2 TY2A-DR1 ICS2 DBP10 RAS1 NGR1 PDR15 NOP19 NDI1 HXT17 ENA2 FIN1 ADE1 MRPL28 RTA1 RPS0B MIT1 SUI3
RAD24 HSP78 HSP12 DMC1 CMS1 SUL1 IGO1 ALD4 CDS1 FIT2 NEJ1 CCS1 PCL2 TY4A-H PAA1 KAR2 DUG3 RBL2 RBA50 MNE1 PPH22 SEC17 YOR1 ATG41 CAF20
SUR1 ARP1 NSA1 IRC8 SAC6 INO2 VMA22 AHT1 ATG40 MRS3 IPL1 PLB3 SWI6 NUP192 IMO32 RPL26A MGR2 RTT106 SHM2 THR4 TOS6 ALG13 RFT1 TIM10 PEP12
RPP2A HXK1 NNR2 THS1 MSC1 CSE4 GIS2 ARO4 TPO1 PHO12 RXT2 KIP1 MCX1 SSH1 CYC3 MET30 MAK16 CDC19 GRS2 AVT2 VPS13 ENO1 SUI1 PAU16 TY1B-MR1
CAM1 YEF3 TEL1 SVL3 DRN1 SPR28 YTP1 ICS3 ZRG8 BET3 HTA1 YBT1 JLP1 VMA13 TIP1 SQT1 ADH7 BRL1 HKR1 MCM3 PRI2 FPS1 MDJ1 UBP2 RPS21A
LOH1 SHE1 MRPL1 LIA1 EGT2 TDA4 NIP100 RPL42A GLN3 CYS4 RRG7 YPI1 EFM6 TDA1 TSR3 ANB1 PES4 ERG20 TVP15 NOP4 VCX1 STP4 SRL1 HCS1 AHC1
AIM39 ALR2 CAK1 MIP6 SSS1 IZH3 MATALPHA2 HST3 ATG23 ENT4 TY2A-GR2 POL1 CAT2 DLD3 YNK1 COX19 PAU7 PBP2 ERG10 PLB2 EDC2 EDC3 APL6 PPX1 MOT2
APM3 TEF4 GPN3 CTA1 BCY1 TIM9 MPE1 SAM37 ZPR1 UFE1 PHM7 RDR1 SDS24 RGM1 SPE3 KRI1 TDH2 MAP1 HCM1 YRF1-1 MRX8 TLD1 HMO1 KTR3 HIS1
EEB1 PMT1 GPD2 SYF2 SSF1 TFA1 ADH1 NMA1 RTG3 DCN1 SED1 FUN19 CLB2 TGL2 RUP1 SSP1 ATG18 ELO2 GCD10 VEL1 SSB2 NTR2 TY1A-GR1 CRC1 MDM20
HSP104 CCA1 BUD28 ERG5 ARO9 RRP14 NPL4 LEU1 THP1 SSA4 ATP4 PRY3 TY1A-BR TMA19 IDH1 CLF1 ASC1 NFU1 CBF2 AQY2 PAU20 MIS1 HXT16 TFS1 MPC3
SAP30 SCO1 RIM20 VTC4 MAL13 SSA2 SAR1 HXT2 GEX2 RPL19A BNA4 PAC10 DSE2 LCB3 ICL1 CCC1 GFD2 KIC1 RPL40B COX9 GAL11 FLC2 AAD3 GAD1 FUI1
BER1 TY1A-GR3 CYC8 SCP160 LCL2 RSN1 YHI9 YIP3 TRP4 NDJ1 MUD2 AIM32 BDH2 TAT2 GPM2 FRS2 GSH2 TY1B-LR1 ZEO1 RPL37B ARF1 INN1 TOS1 RPL22B FCY22
HO RSM26 PHO11 ALF1 HXT1 FRE3 ERG12 MEC3 PUP3 DAN1 TY1B-DR6 LSM3 RPL36B SPO77 AIM4 ILV5 GPI2 CDA1 SDL1 RCK2 PRE6 CAN1 AZF1 SLD2 BIO5
BI2 PAM1 ISU1 LIN1 SMA2 VTC1 PET9 YRF1-3 COT1 GON7 MTW1 DOC1 KRE28 SGD1 RAD34 CDD1 MDH3 SWI4 SRP21 ERG11 MRPL20 HRT1 VTS1 SMP1 IMA2
YHP1 STH1 FLO10 RPA190 TY1B-MR2 YNG1 HES1 RVS167 LEU2 OTU2 PTR3 STO1 SSC1 MSC6 RMI1 URA8 UCC1 HPT1 GEX1 NAB3 GAT1 GND1 RPS7B NET1 HAP4
FKS1 RFS1 DTR1 RPL15B ANR2 HEK2 SFT1 ILM1 TY2B-GR2 PFK1 REC8 SNF7 SHO1 HIS5 TIM8 TDA3 RPL43A CHS7 MRPS18 SCS2 FRE2 PRP2 YPS5 EMI2 MAM3
YAP1 NRP1 SYH1 VBA5 TAF11 AYR1 TY1A-DR2 PAU14 MTC1 HMLALPHA1 ACA1 MET17 SPO73 YPC1 AIM17 APJ1 TDH3 RPS28A GCR1 CBP3 RCK1 MRPL49 ARG5 SUT2 RPN11
MSS116 YFT2 SUB2 SHS1 WHI2 TRX2 RPL35A GPI17 FRA1 SPT3 WWM1 RPL18A ADH5 FRE6 RPL1A SFA1 HSP30 SNL1 ROX3 SOV1 ASN2 RRT14 ERG4 HST4 ADA2
XPT1 CYS3 RPI1 USB1 SGV1 ERG13 BAP2 PRY1 PFK2 ACS2 RSM18 QRI7 AMS1 RPL27A STU2 TEX1 MTM1 RTC1 PDC5 TRM13 UME1 RIX1 UPS3 RHO5 RXT3
URA2 PAU4 APE1 RKI1 RPE1 ZWF1 PHM6 PTC1 RTT109 LCB2 TPS1 YML6 ROT2 KGD2 GUF1 RPL16B RNH201 IZH2 RSC2 TRM2 PMI40 CDC28 PHO89 GSC2 ESL2
PNS1 GUP1 KNH1
